Organism: Homo sapiens
Source: Harmonizome dataset DisGeNET Gene-Disease Associations
Set type: disease
Association: gene-disease associations curated from genetic association studies
Measurement: genetic association by data aggregation from genome-wide association and other genetic association studies

Genes (17):
- AP5Z1 (adaptor related protein complex 5 subunit zeta 1)
- COL9A1 (collagen type IX alpha 1 chain)
- COL9A2 (collagen type IX alpha 2 chain)
- COL9A3 (collagen type IX alpha 3 chain)
- COMP (cartilage oligomeric matrix protein)
- FCGRT (Fc gamma receptor and transporter)
- HAMP (hepcidin antimicrobial peptide)
- HBA1 (hemoglobin subunit alpha 1)
- HBA2 (hemoglobin subunit alpha 2)
- HBG2 (hemoglobin subunit gamma 2)
- HBZ (hemoglobin subunit zeta)
- HP (haptoglobin)
- OR10A4 (olfactory receptor family 10 subfamily A member 4)
- PMCH (pro-melanin concentrating hormone)
- PSMA5 (proteasome 20S subunit alpha 5)
- SCN8A (sodium voltage-gated channel alpha subunit 8)
- SEA (S13 erythroblastosis (avian) oncogene homolog)

Gene list: Homozygous Alpha Thalassemia
Link: https://www.disgenet.org/browser/0/1/0/C0472761
